# Fbxl19 (F-box and leucine-rich repeat protein 19) (part 1 of 2)

Organism: Mus musculus
Source: TFLink, small- and large-scale evidence

Targets (4502):
Lrrc1 Tcf25 Tm2d2 Crlf3 Uggt1 Pigp Sart3 Grid2 Sgk3 Syt2 Ndel1 Tmem101 Bdp1 Eftud2 Crim1 Gpx4 Glyr1 Ccdc124 Phlda3 Snx10 Dcun1d1 Ddit4 Ralgapb Atp6v1d Kat6a
Rab4a Mthfd1l Tmtc3 Wdr38 Fbxw7 Batf3 Nelfa Cd2ap Gpaa1 Glcci1 Zc3h10 Arf3 Cep78 Ncln Immp2l Jmjd8 Map3k4 Rab11fip3 Rpl11 Cbs Adamtsl4 Cckbr Snrk Ak6 Pde4d
Zfp277 Lig1 Prorsd1 Cdt1 Eogt Slc39a13 Nell2 Akt1s1 Mcub Josd1 Tmem191 Trmt2a Cxxc5 Zdhhc3 Snhg11 Ufl1 Spc25 Myd88 Anp32b Doc2a Picalm Polr3a Inpp4a Pdia3 Hsd17b11
Ube2d2a Vstm2b Tgfb1i1 Osbpl5 Zfp398 Enah Ptpn1 Rplp2 Aig1 Pcdh15 Ddx10 Kctd9 Igdcc4 C2cd4c Luc7l2 Fyn Gpx1 Slc37a1 Cox19 Slc2a13 Cops7a Eif3l Mthfd2l Phf19 Rtn4rl2
Ppp1r9a Braf Trmt5 Egfem1 Mid2 Chsy1 Mroh8 Thap3 Cdk5rap2 Acot13 Lrig3 Specc1 Prps2 Rwdd2b Bmp1 Slc66a3 Igsf11 Zer1 Synj2bp Prpf38a Yipf2 Pex3 Psmb2 Tex30 Mafg
Tbx4 Lsm8 Nt5c Nf2 Rrp36 Syk Man2c1 Alg3 Vti1a Poglut1 Espn Tbc1d5 Hic1 Ift25 Clcn2 Penk Zbtb41 Zfp653 Nuak2 Hnrnpul1 Mllt1 Irf5 Rsrc2 Tef Arl16
Moap1 Mllt11 Cysrt1 Maff Bcan Ltbp1 Hsf4 2310061I04Rik Lrat Marchf4 Lsm2 Slc38a6 Ube2d3 Ipo8 Ttll5 Rnmt Hnrnpab Atad2 Ipo7 Abca14 Dlk2 Appbp2 Plekha1 Kri1 Fdx1
Naa50 Atl1 Stag2 Zfp276 Myef2 Dgkz Serinc2 Inpp5e Tab2 Klhl7 Dstyk Plaa Eif4a2 Sec11c Dlk1 Xrcc4 Map3k5 Thrap3 Atxn2 Rsrp1 Sf3b2 Cnot9 Cntln Gm12830 Slain1
Ramp2 Wdr77 Lmna Polr2h Tmem179 Kif2a Extl3 Pacrg Nceh1 Pcnx3 Zfp503 Atg101 Pcbd2 Smim8 Rrbp1 Rasgrf1 Vav2 H1f4 Morc4 Dhrs11 Cep104 Mei4 Plekhh3 Pip4p1 Dusp22
Lpar1 Tagln3 Prdm16 Ssc4d Asxl1 Slc66a2 Cdkl1 Runx1t1 Prmt3 P3h2 Hnrnpk H2az1 D5Ertd579e Naa30 Fam53a Zfand5 2310033P09Rik Wwtr1 Lnpk Nek7 Top2b Rpusd4 Ube2g2 Eps8 Gm11175
Pip4k2b Tcp11l1 Sugct Myh10 Rala Rpl22 Cct7 Tzmp1 Oaz1 Rbpms Fa2h Cenpv Nol9 Hk2 B4galnt4 Gtpbp4 Npas2 Eme2 Tmem121b Pef1 Rad51ap1 Eif5a Fibp Zfp687 Pax7
Thoc2l Otud4 Atg9a Pms1 Wwc1 Pid1 Lmo4 Tlk2 Pex5l Siah1a Lcorl Slc39a1 Etv5 Iqank1 Gsta4 Dcun1d4 Gm10190 Gldn Eif4g3 Dpp4 Mknk2 Mrpl47 Trim24 Nt5c3 Mrpl55
Pex11b Elk4 Gnb2 Ube2q1 Capn10 Ubac1 Mcoln1 Slc37a4 Hps5 Rbl1 Nsf Hint2 Sdk2 Rmi2 Cdc16 Tpk1 Bbof1 Ankra2 Zic1 Scd1 Eya1 Skp1 Mtdh Set Cacna2d1
Katnbl1 Snip1 Hpf1 Mmab Hpca Pcid2 Tango6 Acin1 Prpf19 Stard10 Ism1 Cmtm6 Actl6a Pgm2l1 Ddx4 Ehd3 Zhx3 Ndufc2 Cinp Ankrd13a Nrxn1 Dhodh 2010109A12Rik Nipsnap2 Rc3h1
Tmem19 Gpatch3 Cox5b-ps Map1lc3b Dlx6 Abhd17c Kcnq1 Tal1 Atp8b1 Gpx7 Taf10 Fhip2a Pla2g12a Etaa1 Cog6 Morf4l1 Snrnp25 Sh3bgrl2 Smagp Tbcd G6pc3 Slc25a13 Fam81a Col8a2 Ap2a1
Mrpl40 Sdc1 Hsf2bp Klhl12 Casd1 Nkx2-9 Nup93 Arhgef40 Sh3bp1 Rps6 Septin9 Rab23 Acp2 Ppp1r26 Ss18l1 Marchf8 Smim29 Mlxip Eno1 Prob1 Wnk2 Stk10 Elf1 Akr1b1 Nob1
Adam9 Ppif Rfesd Proser1 Ttc8 Hlx Trpm7 Zdhhc17 Arap2 Chmp4c Pcsk4 Csnk2a1 Rgs20 Serf1 Ric8a Nop53 Sh2b3 Gm9903 St8sia6 Prr23a3 Rgs10 Phf7 Brd9 Clk3 Acy1
Acbd5 Cdv3 Rasa2 Mad2l1 Ccdc186 Rab2b Begain Ube3a Dock1 Aldh1a3 Dnajc5 Ttc9 Fam217b Phip Adamts19 Cep152 Ap4b1 Rims2 Rin3 Slc22a15 Arpp19 Rhbdd2 Gm6658 Rfx4 Pim3
Gphn Grm2 Scx Zc3hav1 Pde4a Ep400 Fmnl1 Mdm2 Man1c1 Igf1r Gprasp1 Zap70 Abhd16a Rgl2 Zbed4 Lrrtm1 Fst Galnt10 Spock1 Stk11 Gm10715 Podxl2 Coxfa4l3 Fgf5 Ythdf3
Nemf Satb1 Podn Zbtb45 Cplx2 Rad17 Prickle2 Ap3s2 Bap1 Lbr Adam22 Fbxo11 Paox Cat Areg Exog Zmat4 Rpl7 Tunar Kat8 Rgl1 Polr3c Gtf2e2 Vcpkmt Krit1
Fam174c Selenof Erbb3 Pex1 Dnm2 5730522E02Rik Fbxo42 Hspe1 Zmym5 Galnt18 Wdr1 Map3k7 Fndc4 Slx9 Hdac7 Plcb1 Mob1a Ptcd1 Sra1 Fra10ac1 Bloc1s4 Rpl22l1 Epha6 Mettl18 Ywhab
Vars1 Wrn Btg3 Eif1b Cbx8 Pabpn1 Ubc Tssk3 Brms1 Adprs Tia1 Dennd1b Steap1 Zfp787 Sec23b Zbtb4 Abca5 Trap1 Nub1 Rsbn1 Epm2a Rabac1 Ezh2 Rhebl1 Dmxl1
Slc30a2 Tmem63b Dlgap3 Dennd4b Snx9 Zbtb8os Neurl4 Coro6 Sstr2 Atl2 Gtpbp6 Plekhg3 Morn2 Ppp1r11 Lrba Wnt7a Hexim2 Zfp609 Rbak Polr2a Dcakd Tlcd2 Crebzf Palm3 Prdx6
Lsm5 Epc1 Rufy3 Ccdc92 Bcl6b Nup37 Kdm3a Magi3 Cox4i1 Kif21b Carmil1 Ahctf1 Mmp14 Tbpl1 Cnpy3 Cibar1 Dynll1 Rfk Calcr Ubald1 Enc1 Ube2v1 Ost4 Megf10 Snrpe
Hells Gm10801 Lgalsl Uchl1 Idh1 Actb AU040320 Abhd15 Peli2 Gnai3 Zfp422 Ntmt1 Cript Ccdc13 Pls3 Gata4 Vangl2 Sptbn1 Lca5 Ptpn9 Sft2d2 Kdm7a Arid1a Aaas Baz2b
Dnaja4 Fkbp4 Lias Fam43a Rad51c Hdgfl3 Adgrl2 Ndufs5 Gm42791 Atrnl1 Rims1 Gca Ranbp2 Sowahb Pdgfa Foxg1 Large1 Syn2 Dipk1b Atad3a Grsf1 Spata6l Zfp655 Mme Atrip
Sirt7 Kdm1a Mroh5 Rap1gds1 Kdm2b Mis18bp1 Ptbp2 Sart1 Flvcr2 Tle3 Fastk Dcph1 Wdr70 Grin2a Ube3c Gm10840 Gcc2 Celf2 Itgb1bp1 Agbl3 Adamts18 Adamts3 Nudc Atxn7 Pithd1
Fam3c Rrm2b Slc35d1 Adi1 Nr2c1 Sec22b 9530068E07Rik Stat5b Phldb2 Tmcc2 Lmnb1 Rtn4rl1 Tmub1 Scamp1 Mast4 Kctd11 Rfx3 Rnf7 Nup88 Rybp Mtus2 Parp6 Med13l Dcdc2c Kiaa0895
Mpp2 Zfp830 Crybg1 Cdc42bpa Zfp872 Prok2 Marchf6 Shfl Gbx2 Impdh1 Zfp786 Tcf7l2 Tssk6 Wdsub1 Mob1b Cd82 Gm20390 Srrm2 Six5 Mark4 Gas7 Kcnk12 Tomm22 Kbtbd4 Zyg11a
Slc25a40 Gosr2 Efna1 Knstrn Rbmx Trip13 Usf1 Mapk14 Zfp777 Foxf1 Etf1 Dcps Fam117b Lrsam1 Mov10 Clptm1l Primpol Bach1 Satb2 Rras2 Nfil3 Ints3 Chd7 Usf2 Ccbe1
Fhod1 Psen1 Usp15 Grb10 Tle6 Ulk2 Relt Gipc1 Sirpa Relch Nsun6 Dnaaf6 Hdhd2 Taf4 Bend4 Dicer1 Agtpbp1 Stk4 Rundc3a Nfkbiz Nemp2 Prkcd Tfg Ndufa12 Tgfbi
Coa8 Zfp11 Zfp558 Zfp36l1 Spata1 Ythdf2 Gabrb3 Mtnap1 Bbc3 Mrfap1 Mrpl20 F3 4930503L19Rik Amdhd2 Vps53 Camk2n1 Rmnd5b Cracdl Kmt2e Rrp8 Sirt4 Dock9 Smg1 Bora Col6a6
Naf1 Arhgef2 Usp53 Psmc2 Pbk Raver2 Necab1 Hykk Ttc19 Ndufa10 Galnt4 Zcrb1 Zeb2 Parp12 Raet1e Gpr162 Inca1 Paip2b Tor1b Zswim9 Hfm1 Pogz Slc33a1 Mafa Gabpb1
Ncoa6 Ak4 Vdac2 Smpd2 Adnp Abl1 Wnt10b Tyro3 Zbtb47 Xpo1 Mlst8 Ppfibp1 Glg1 Sufu Ifrd2 Trnp1 Irx1 Gm10718 Bmpr1b Arhgef37 Npr3 Eaf2 Hacl2 Ccn2 Ptp4a2
Rps6ka5 Zmynd19 Smc4 Psmb5 Unc119b Nicol1 Pcyox1l Gabbr2 Slc5a6 Afap1l2 Btf3l4 Rmc1 Srsf6 Cntnap2 Dynlt2b Drc10 Klf14 Zc3h12a Hira Kat6b Bmal1 Slk Hmga1 Slc9a2 Susd4
Dab2 Slc35e1 Fam227b Gm28539 Atp13a3 Kcnt2 Atosa Thumpd2 Pkn2 Nrm Zfp536 Arfgef1 Pdlim3 Dlst Fpgs Ttc24 Plin2 Hmmr Klhdc4 Rgs22 Stxbp3 Gsdme Zdhhc7 Ing1 Shroom4
Cbx6 Phf21b T Zcwpw1 Hexd Cox18 Arih2 Cdk6 Gm5475 Fzd8 Ddx50 Wipi2 Rnaseh1 Zc3h14 Acan Nosip Cish Tsc22d1 Camk2g Pdzd8 Mrpl44 4933428G20Rik Gpr135 Arl6 Setx
Eed Dnaaf19 Stard3 Tcta Tpm3 Icmt Snrnp70 Arhgdia Mllt6 Gapvd1 Galnt6 Arid4b Sike1 Mfhas1 Rbm25 Prkag2 Plrg1 Cox16 Mitd1 Gnb1 Prune1 Rps3 Fam171b Samd10 Rps16
Clmp Cox20 Itgb5 Paxbp1 Slc39a7 St7l Gm20431 Tmem170 Elapor1 Lemd2 Zdhhc2 Prkd3 Ik L1cam Mia3 Tdrd1 Bcl2l1 4933430I17Rik Dennd2a Pcgf6 Qrfprl Tshz3 Ttll11 Tent5a Cyp27a1
Mbd3 Arl8a Bnc1 Itpr3 Stxbp6 Ube2j1 Epb41l5 Ccdc71 Eif4e2 Sertm1 Magi1 Atg16l1 Ganab Pld5 Yipf6 Colgalt1 Cacna1a Slc29a1 Ube2z Usp20 Mpc2 Slc1a2 Tesk1 Tas1r1 Tnip2
Hoxb8 Hmgcs1 Esrp2 Msi2 Ache Rpe 4930524J08Rik Camkv Scn5a Smg7 Pcyox1 Llgl2 Zfp428 Cbfa2t3 Glrb Sema4b 1810010H24Rik H2-K1 Slc7a2 Rbm15b Fam204a Zfp212 Srfbp1 Srsf1 Emc3
Bms1 Smad2 Tbca Pdp1 Dbf4 Rai14 Vrk3 Dennd4a Glud1 Adrb3 Prkn Frmd8 Yrdc Gm37988 E2f7 Acot9 Copa Matr3 Rlim Pomt1 Slc9a1 Ankrd17 Lgmn Wnt1 Rps2
Kremen2 Foxi3 Ggnbp1 Fgfr1 Il6ra Bscl2 Atn1 Me1 Myo19 Cmss1 B9d2 Etv4 Naa60 Henmt1 AI854703 Epb41l3 Gm10722 Myod1 Ap1g2 Msh6 Chtf8 Wwp2 Epha4 Klhl22 Rpl13a
Msi1 Nsun2 Nhp2 Fbxo45 Mien1 Gls Zbtb17 Rasal2 Akap1 Lzts2 Ngdn Rnf130 Stau1 Gm17535 Nudt1 Txndc16 D930048N14Rik Runx3 Adck2 Tmem54 Chaf1b Lamc3 Foxp4 Nudcd1 Pik3r5
Plekho1 Doc2b Rnf138 Egr3 Cdca2 Xiap Srsf2 St3gal4 Wdr31 Rnaseh2c Mapre1 Enkur Gpank1 Ppp4r2 Zfp800 Cbfb Sdf4 Ric3 Mixl1 Smap1 Slc24a4 Mrpl27 Shroom3 Vgll3 Kcnn1
Slc38a1 Cdc37 Rfng Abcd3 Fip1l1 Pus1 Hoxd8 Prss48 Cnpy1 Asxl3 Atic Gm10719 Fundc2 Cul7 Cyp51 Helq Snx24 Cdca7l Polk Cebpd Usp27x Thbs2 Plekhg4 Brd3 Cnot7
Gucd1 Prima1 B3glct Pam Tmx1 Prpf4 Pelp1 Mettl25b Cul5 Gtf2a1 Pik3ap1 Atxn2l Gas1 Cpeb2 Pcgf1 Vwf Kpna3 Fbxo17 Mapkapk5 Zgrf1 Thoc2 Trank1 Plekhm1 Creld2 Vps28
Idi1 Pax2 Fbxo36 Rbm20 Wnt11 Tmem47 Mfsd11 Rae1 Snai1 Tubgcp6 Boll Gnao1 Spats2 Hnrnph1 Nipa2 Gli2 Abat Strip2 Pcsk6 Pik3cb Wnk4 Mogs Zfp668 Wsb2 Ptbp1
Dnm1 Ndc1 Mtcl2 Tmeff1 Ddx42 Dnajc11 Tox4 Cpsf4 Ahcyl1 Ppil6 Nbl1 Sat2 Cdkn2aip Tjp1 Col13a1 Fbxo25 Zfp821 Cdkl3 Tfam Uqcrc2 Rtraf Pdcd10 Bin1 Tlnrd1 Mri1
Thbs3 Pcolce2 Inpp5f Dynll2 Zfp518a Por Scamp4 Mkrn3 Tmem151a Minpp1 Ubald2 Gm20422 Pheta2 Tmem198b Ncald Afdn Arid3b Lrch1 Ncoa2 Foxn4 Cops4 Cep95 Poldip3 Nme2 Casp8ap2
Ddx46 Mrs2 Dnaaf5 Limd2 Hyou1 Phf2 Tbc1d17 Anks1b Mmp15 Gm3468 Dpf1 P4ha3 Caap1 Rab13 Wdr4 Gprc5c Ppp4c Hs2st1 Zfp61 Prkrip1 Ube2a Fgf9 Sertad4 Tsen54 Plekha4
L3mbtl3 Camk2d Trim17 Ap4s1 Sephs2 Jak1 Nbn Mob3c Ap5z1 Nucleolin Elmod2 Zfp707 Chst10 Rab12 Arf2 Nudt5 Trim68 Gpr63 L3hypdh Peds1 H2ac12 Ei24 Iah1 Slc39a9 Id4
Gm8206 Taf8 Riox1 Med28 Eloa Ccdc6 Hilpda Kcnc4 Dapk2 Zfp369 Scap Sun2 Gm5447 Gm9958 Kmt5c B4galt6 Nol12 Ark2c Pxdc1 Tbx2 Actr1b Gdf10 Msrb3 Gm42878 Drosha
Aamdc Mmp16 Slc25a11 Commd7 Them7 Pou4f3 Lig4 Slc24a3 Lrrc8a Cnnm4 Fat1 Ankle2 Meis1 Glt8d1 Tcam1 Nrep Sall3 Txnip Nuak1 Gulp1 Ebf3 Brox Cdc14a B3gnt2 Ttll3
Fbxo33 Ahdc1 Zfp512b Ubqln2 Rcor1 Ddrgk1 Mrpl42 Rpl14 Serinc5 Tmpo Cops7b Nup85 Saraf Unc5d Rimklb Cep57 Ilk Rps6kc1 Clcn4 Map1lc3a Ica1l Sirt1 Ndufs3 Ddx1 Cbarp
Cracd Zic4 Cycs Zc3h18 Sh3rf1 Fgf16 Sptan1 Emc9 Tsfm Adamts10 Utp15 Keap1 Epha2 Ccng2 Jakmip1 Gfm2 Rnf144b Lmbrd1 Plag1 Zfx Smarcc2 Galnt1 Rrp7a Nsmaf Ddx55
Nup210 Zfp770 Mdga1 Svop Ror2 Fbxl5 Ephb1 Eaf1 Nynrin Lrig1 Slc38a7 Abcc10 Thap2 Hmox1 Sesn1 Polr2j Zfp799 Zfp771 Ndufa6 Slit3 Avpr1a Speg Rbm4b Per2 Dipk1a
Fezf1 Fam162a Hnrnpm Rad50 Rab11a Mnat1 Irak3 Lsm7 Tamm41 Zkscan2 Cox6c Slc6a11 Gpr19 Homer2 Kmt5b Ptch1 Ccnk Arf6 Ubr4 Spag5 Igfbp4 Calm2 Fabp3 Dot1l Rcbtb2
Emp3 Vipr1 Cgnl1 B3gnt7 Ubr5 Kpna4 Dpy19l4 Abhd14a Bbx Eif4a1 Ep300 Rusc2 Dvl2 Irf8 Cited4 Tubgcp3 Tmem117 Prkar2b Gnl1 Arhgap11a Unc80 Xpo4 Gsn Mix23 Erap1
Snrpg Usb1 Ddx19a Dnajc14 Eif3h Slc9a5 Pcdh7 Il27ra Ap3b2 Fam135a Rilp Scarf2 Kbtbd6 Cacna1d Gnpnat1 Arrdc1 Serpine2 Tmem79 Resf1 Atp5me Adamts8 Rab35 Sdhaf2 Ormdl1 Rcan2
Kcnq3 Dbn1 Ppig Pnrc1 Ppfia1 Psmd9 Whamm Apbb2 Tars3 Ubash3b Ppm1d Grb14 Fam78b Letm2 Ppp1r3e Dnajb9 Esrrg Syncrip Rps17 Lamtor1 Hnrnpll Pik3r2 Trp53inp2 Rtf1 Smarca4
Ikzf2 Sik3 Gpr160 Rexo4 Sipa1 Inka2 Snapc2 Pcdh1 Odf2 Grk6 Derl2 Gm11168 Hnrnpdl Prr12 Nkap Mbnl1 Zbtb7a Vps37a Pnkp Pag1 Phf8 Mrpl13 Slc6a17 Wwox Ankrd44
Mycbp2 Urb2 Fdx2 Ephx4 Pclo Pdcd7 Gsap Pcdh19 Pcdh17 Trim44 Lhx2 Fbrsl1 Cenps Lhx6 Lrp12 Ndrg4 Ubtd1 Phtf1 Cyrib Psmg2 Pdxp Lrp3 Npr2 Pcnx2 Mkx
Alg1 Zfp467 Selenoi Dvl1 Rmi1 Npnt Junb Rarg Vwa8 B3galnt2 Dnmt3a Brf1 Hnf1b Ccsap Suclg1 Dek Zbtb34 Tsen15 Igsf8 Eif5b G3bp2 Ptrh2 Styx Tfap4 Lmo7
Hsp90ab1 Atp7b Abraxas2 Gng5 Zbtb38 Cct3 Gm10549 Lrp8 Borcs5 Alkbh4 Usp31 Ints10 Ttc14 Pwwp2a C1qbp Lactb2 Kiaa0100 Mgat4a Reep6 Srr Hint3 Eomes Cltc Chn1 Ca10
Gm29609 Evi5l Sp4 Slit2 Ercc6 Shoc2 Eif5 Atrx Myl12a Mapk8ip2 Trappc14 Lins1 Pip4k2c Unc5c Lyrm4 Zfp667 Ubr3 Hivep3 Lipt2 F8 Pgp Gm10800 Ppp3ca Apbb3 Sema6c
Gapdh Disp3 Sgpp2 Ift56 Vps13b Gm10720 Lmo2 Gnpat Npcd Xpa Btaf1 Ube2e1 Mylk Ogdh Napepld Anp32a Zfp959 Ubxn2a Smarcd1 Pprc1 Ino80c Asf1b Lamc2 Naa12 Nr4a2
Repin1 Rhbdf1 Adam33 Dpysl2 Adamts9 Hnrnpu Zzz3 Ndufv1 Fam53b Ptprm Ddx31 Mfap3l Crbn Dus1l Pafah1b1 Rccd1 Mrpl58 Opcml Abca17 Hexim1 Nek9 Ppp1r14a Clcf1 Sik2 Pals2
Greb1 Tmcc3 Dpp8 Hdac5 Ttc23 Thoc1 Dkk2 Sec61a1 Uck2 Gfod1 Dcbld1 Yy1 Tmem170b Magi2 Wnt7b Nipbl Paxx Nprl3 Cxxc4 Cep350 Nrip3 Tent4a Slc2a6 C1ql1 Zfp839
Tyw3 Noc3l Atxn1 Cimap1b Pcmtd2 H2bc4 Ttc7 Pgap2 Zdhhc24 Gorasp2 Cygb Tbl1xr1 Chpt1 Lgals8 4933424G06Rik Rpap2 Hnrnpf Mrps25 Cited1 Stam Cdk9 Ppp1r15a Zbtb16 Ip6k1 D630045J12Rik
Uap1l1 Parva Vps13d Ugt8a Srsf7 Actr5 Foxa2 Mphosph6 Ube2i Nptx1 Dpy19l3 Nkx2-1 Smarcd2 Terf2 Bmp8a Polr1b Efcab14 Schip1 Zfp292 Cpsf3 Men1 Abca3 Gtf2i Hr Mrps16
Gpn3 Dram1 Tuba1c A530084C06Rik Actg1 Rpl37 Zfp597 Ggps1 Sf1 Rbm47 Miga1 4930447C04Rik Usp1 Misp3 Prkcq Pard3 Gtf3c3 Csrp2 Fam168b Hipk2 Usp3 Zfp568 Col12a1 Mxd4 Klhdc2
Sema3f Noc2l Ttc28 Snrpd1 Slc35a4 Epg5 Atcay Il7 8030441M13Rik Brd4 Osbpl6 Serpinb6a Fam149b Polr2l Tasor Piezo2 Mcm3ap Yap1 A4galt Osbpl1a Sox7 Gm5464 Ubxn6 Rnf216 Mrpl24
Rcbtb1 Cnbd2 Adra1b Clstn1 Pced1b Lrig2 Malt1 Etv6 Hoxc5 Nsfl1c Cadps2 Pik3r4 Ago2 Grid1 Eya4 Csnk1a1 Kcng3 Eef1akmt2 Rock1 Lrrc59 Tmem129 Fbxl17 Pik3cd Tubb6 Dolk
Itga9 Klhdc1 Rnf6 Tcf12 Api5 Mms19 Polr1h Klf2 Dlgap1 Plch2 Mgme1 Frat1 Cox5b Vat1 Spop Dll3 Eps15l1 Cipc Mat2b Plekha2 Mars1 Rara Filip1l Cap1 Pum3
Tbc1d24 Sertad2 Agrn Nsun7 Mast2 Zfp473 Adss1 Crls1 Mvb12b Retreg2 Gm27029 Pik3c2a Ero1a Npr1 Scp2 Coq6 Rhoj Mrpl37 Eva1b Chd1 Meiosin Naa16 Atad5 Lrfn5 Asph
Unc79 Hs6st3 Mapk8 C2cd5 Dhrs3 Pmm2 Xtbd1 Vamp5 Commd10 Vstm2l H4c1 Tob1 Cxadr Alkal2 Prmt7 Phospho1 Chtop Ung Etfdh Gtpbp1 Fbn1 Gm21974 Ca11 Eif2ak4 Vezt
Azin2 Larp7 Ssrp1 Qser1 Ncam1 H2ax Nr3c2 Mapk8ip3 Echs1 Pfkfb2 Washc1 Parl Itga8 Apc2 Eef1akmt3 Ift57 Bnc2 Sri Tlcd3a Wdr74 Hpgd Ccdc14 Taf9 Gtf2h5 D430041D05Rik
Cdc42ep3 Gins1 Lrrc41 Tgfbrap1 Gabarapl2 Mindy2 Igf2r Slc25a24 Rab42 Grpel1 Cd164 Gnas Rnf145 Specc1l Gpr45 Kcnh7 3110082J24Rik Neurl1b Sdk1 Rragd Fbxo21 Tubgcp5 Sh3yl1 Meis3 Thrb
Frmd5 Fam174a Rmnd1 Tm9sf2 Atp8b2 Litaf Mob3a Zbtb14 Tmem126a Gcnt2 Ccdc9 Ldb1 Prdm15 Rnh1 Ubap2l Esrrb Hagh Alas1 Zfp560 Ccne2 Zfp646 Tango2 Aff1 Rnaseh2a Slc6a16
Naa25 Slc60a2b Rexo2 Nabp1 Msrb2 Ferry3 Rpl6 Mdc1 Mrpl11 Trip4 Nt5c3b Pcif1 Serinc1 Gak Exoc8 Sphk2 Arhgap35 Lsm14a Dner Slc52a2 Tmem165 Ncbp2 Lypla1 Ppan Ctsl
Slc35b4 Ndufs6 Cherp Mrps21 Armcx5 Slx4 Twf2 Nktr Ddx41 Edc3 Lrrc58 Tspan4 Smim7 Wdr44 Rnf167 Synj1 Atpaf1 Ccnd1 Kctd20 Tmem74b Abca2 Tdrd3 Eva1c Cnp Xrcc5
Ppp2r5b Snx5 Wdr45b Wdfy3 Elapor2 Arfip1 Hdlbp Znrf3 Csnk1d Bzw1 Dact1 Arhgef39 Tox3 Ppp1cc Nup188 Dis3l Haspin Slc30a5 Trip12 Wdr75 Prpf38b Trpm3 Dgat1 Sema3d C2cd4a
Nmnat3 Rbm7 Rgmb Agl Wdfy1 Bend3 Ccdc92b Vsig10 Knop1 Ykt6 Ihh Nr2f1 Hrk Ccni Cacna2d3 Maf1 Arfgap3 Slc10a7 Fhdc1 4930519P11Rik Sack1d Arhgef12 Whrn Nol4 Gm20695
Cdc50a En1 Plpp4 Zswim6 Txndc11 Pde4b Mad1l1 Zfp334 Camsap2 Kif26b Mybl2 Fbxl8 Elmo1 Gm21738 Rev3l Dab1 Nagk Nsmce3 Arih1 Galk2 Gm10308 Ankef1 Cdc20b H3c1 Arcn1
Nmrk1 Nipal2 Zbtb11 4833439L19Rik E030030I06Rik Otulinl Phf5a Gm29427 E130114P18Rik Rpl21 Nfat5 Sgo1 Hmgb2 Txnl1 Tstd2 Hes1 Psmc3 1700029H14Rik Necab3 Gm3625 Sox8 Ankzf1 Wtap Ift80 Htatsf1
Slc45a4 Gnb4 Tspan14 Ptma Tmem271rt Chchd7 Ccdc12 Arpc2 Arl4c Vkorc1 Zfp9 Eeig2 Kiz Epas1 Tmem200b Eif6 Smad7 Grb2 Grhl2 Fstl4 Pkp4 Cacng3 Capza1 Tbc1d8 Actn2
Cdk14 Insm2 Pias3 Chrna4 Il6st Metap2 Smim14 Ncbp3 Dst Zswim7 Bcl2l11 Myb Hhat Atxn3 Igf2bp3 Dele1 Acad11 Sinhcaf Hsf1 Eci2 4930408O17Rik Tial1 Bcorl1 Dtnb Ddost
Coro2a Cd63 Mettl6 Hnrnpr Sprtn Brd2 Ing2 Dus2 Kansl2 Mak16 Hltf Mrm1 Asns Nfkbid Pde3b Btg1 Ccdc61 Eif3d Hectd2 Pkdrej Dolpp1 Emilin3 Dip2c Fbxw8 Txndc5
Utp3 Arhgef26 St8sia3 Rdx Frmpd1 Trappc11 Polr3b Grtp1 Cdkn2c Mmp23 Kctd12 Nsmce4a Ddah2 Btbd9 Lemd3 Rpl3 Cops6 Pitx1 Aftph Bace2 2210016L21Rik Tpst1 Mrap2 Hipk1 Gtf3c5
